Disease: Familial Isolated Hyperparathyroidism
Species: Rattus norvegicus
Database: Rat Genome Database disease ontology annotations
Identifier: DOID:9009250
Synonyms: FIHPT; hereditary isolated hyperparathyroidism
Parent terms: is a primary hyperparathyroidism
Child terms with annotated genes: Hyperparathyroidism 4 (1); Hyperparathyroidism 1 (2)
Evidence codes: ISO sequence orthology

Genes annotated directly (1):
- Men1 (menin 1): ISO from ClinVar PMID:17623761

Further genes annotated to more specific terms (2):
Gcm2 Cdc73
